# CDP-diacylglycerol-glycerol-3-phosphate 3-phosphatidyltransferase activity

Organism: Dictyostelium discoideum
Source: Gene Ontology annotations
Aspect: molecular function
Evidence codes: IBA biological aspect of ancestor; IEA electronic annotation; ISS sequence or structural similarity

Catalysis of the reaction: sn-glycerol 3-phosphate + CDP-diacylglycerol = 3-(3-sn-phosphatidyl)-sn-glycerol 1-phosphate + CMP + H+.

Genes annotated directly (1):
- pgs1 (phosphatidylglycerophosphate synthase 1): enables, IEA; ISS; IBA

Identifier: GO:0008444
Parent terms: is a CDP-alcohol phosphatidyltransferase activity
